Gene list: alphasubunit
Species: Homo sapiens
Database: Harmonizome dataset GeneRIF Biological Term Annotations
Set type: biological term
Association: gene-biological term associations from literature-supported statements describing functions of genes
Measurement: association by literature curation

Genes (50):
- INHBC (inhibin subunit beta C)
- EPAS1 (endothelial PAS domain protein 1)
- TAC3 (tachykinin precursor 3)
- MAPK14 (mitogen-activated protein kinase 14)
- KCNMB2 (potassium calcium-activated channel subfamily M regulatory beta subunit 2)
- BCL2 (BCL2 apoptosis regulator)
- LHCGR (luteinizing hormone/choriogonadotropin receptor)
- CSNK2B (casein kinase 2 beta)
- TGFB1 (transforming growth factor beta 1)
- HRG (histidine rich glycoprotein)
- TBC1D4 (TBC1 domain family member 4)
- GM2A (ganglioside GM2 activator)
- CACNA1H (calcium voltage-gated channel subunit alpha1 H)
- KCNMA1 (potassium calcium-activated channel subfamily M alpha 1)
- IL2RA (interleukin 2 receptor subunit alpha)
- GNAS (GNAS complex locus)
- CSNK2A2 (casein kinase 2 alpha 2)
- HEXB (hexosaminidase subunit beta)
- CHRNA1 (cholinergic receptor nicotinic alpha 1 subunit)
- INHBA (inhibin subunit beta A)
- IL1B (interleukin 1 beta)
- FGF1 (fibroblast growth factor 1)
- INHA (inhibin subunit alpha)
- HADHA (hydroxyacyl-CoA dehydrogenase trifunctional multienzyme complex subunit alpha)
- SCN4A (sodium voltage-gated channel alpha subunit 4)
- INHBB (inhibin subunit beta B)
- GUCY1B1 (guanylate cyclase 1 soluble subunit beta 1)
- HLA-DRB1 (major histocompatibility complex, class II, DR beta 1)
- EIF2A (eukaryotic translation initiation factor 2A)
- TACR3 (tachykinin receptor 3)
- ACVR1B (activin A receptor type 1B)
- SCN5A (sodium voltage-gated channel alpha subunit 5)
- CACNA1G (calcium voltage-gated channel subunit alpha1 G)
- ATP1A1 (ATPase Na+/K+ transporting subunit alpha 1)
- PRKAB1 (protein kinase AMP-activated non-catalytic subunit beta 1)
- GNAQ (G protein subunit alpha q)
- SCNN1A (sodium channel epithelial 1 subunit alpha)
- KCNMB1 (potassium calcium-activated channel subfamily M regulatory beta subunit 1)
- NR2F2 (nuclear receptor subfamily 2 group F member 2)
- CSNK2A1 (casein kinase 2 alpha 1)
- TSHR (thyroid stimulating hormone receptor)
- CACNA1I (calcium voltage-gated channel subunit alpha1 I)
- CGA (glycoprotein hormones, alpha polypeptide)
- PPP2CA (protein phosphatase 2 catalytic subunit alpha)
- NACA (nascent polypeptide associated complex subunit alpha)
- TGFBR3 (transforming growth factor beta receptor 3)
- GUCY1A1 (guanylate cyclase 1 soluble subunit alpha 1)
- EIF2S1 (eukaryotic translation initiation factor 2 subunit alpha)
- HIF1A (hypoxia inducible factor 1 subunit alpha)
- GNAT3 (G protein subunit alpha transducin 3)
